Transcription factor: ZNF534 (zinc finger protein 534)
Species: Homo sapiens
Database: ChEA3 tissue library, breast
Content: genes co-expressed with the factor in samples of this tissue

Co-expressed genes (300):
KRT18P29, RP11-944L7.6, CELP, OR51A9P, HMGA1P7, TUBBP8, RP11-726G23.11, OR2T1, IGHV3-57, RP11-586K12.5, RP11-272J7.6, AC006499.4, RP4-775D17.1, IGKV1OR2-3, CSH1, CTD-3051L14.13, APOL5, AKNAD1, SNAI1P1, MAGEA7P, HMHB1, ECEL1P1, RP3-358H7.1, GAPDHP49, BPIFC,
FAM166AP9, RP4-659I19.1, CSH2, RP11-485B17.9, RP11-745K9.2, RP11-537I16.2, RP11-282M16.1, NANOS2, RP11-615J4.4, OR51A6P, ZYG11AP1, TRAV22, DPP3P1, RP11-145A3.4, AC092570.3, AC006499.5, OR51C4P, TMEFF2, CTB-60E11.12, CTD-2183H9.7, MAGEB3, ARF4P3, AC018880.1, AQP7P3, CTD-2224J9.7,
CRYGC, RP11-231P20.6, SERPINA13P, PGBDF, STK31, SKOR1, HAUS1P3, ZNF169, CCND2P1, RPL35P9, RP11-1315F8.2, IFIT1P1, AC006509.4, AVP, RP11-195F19.5, WFDC5, MTCO2P31, KRT18P15, FAM231C, CDX1, RANP7, OR4F21, SMARCE1P2, CCDC42, RP11-364B14.3,
RP11-14J7.7, CH17-53B9.4, AC009948.7, RP11-192I24.1, RP11-72M10.5, FERRY3, CPA1, RABAC1, OR4K4P, PSAPL1, CTD-2299I21.1, RP3-431A14.4, TBC1D3P2, DRD5P1, RP3-468B3.4, RP11-63P12.2, CT47A1, WDR95P, ST13P6, RP11-326I11.1, BTF3L4P1, VN1R7P, DRD5, RPL14P5, RP11-374I15.1,
RP11-598D12.4, ANKRD62, AC009303.3, RP11-460B17.1, POM121L1P, FAM166AP2, RP11-549A6.1, TGFBR3L, CYP2C61P, CLDN24, OR52J2P, MEF2AP1, AQP7P4, OTUD7A, BTF3L4P4, TERF1P3, GNPATP, RP11-323K10.1, PRDX3P2, AC019178.2, DYNLL1P4, TVP23BP1, OR10G7, THAP2, IGLV3-29,
SERPINA9, DIPK1C, PUDPP2, PRR23D1, OR5P4P, RP11-157E21.2, PRR23D2, FCHO1, RP11-529I21.2, PPIAP10, GPR32P1, HNRNPA1P43, POM121L8P, RP11-244F12.1, FAM90A13, AC013467.1, AC007016.3, SETP21, RP11-864N7.1, RP11-1006G14.5, CRP, RP13-565O16.2, UNC119, NHLH2, CAMKMT,
PLA2G2C, CTC-463N11.1, IPMKP1, RP11-244E17.1, GOLGA8T, SLC2A6, ELK2AP, BRS3, MRTFA, KRTAP5-2, OR4A8, CLUHP4, PEX12, CNGA4, KRT84, RP11-64K10.1, RP11-386I14.2, OR5K1, RP11-454P7.3, BCAP31P2, RP11-421N10.1, TRBV4-2, SIDT1, FTLP12, AC009477.7,
CTD-2008P7.6, ELK2BP, EI24P3, OXT, RHO, HMGB3P10, RP11-1223D19.5, TRIM53BP, TMA16, TOR2A, RP11-690I21.1, KCNK17, HPCAL4, OR4D11, HSPA8P20, RAB1C, C10orf71, PIK3IP1, OSM, RRN3P2, RP11-266L9.3, AC004066.2, MCCD1P1, NAA16, AANAT,
CLXN, ALK, OPALIN, RP11-390M11.1, TRBV6-2, DNAH7, ANGPTL5, RP11-424E7.3, FAM166AP10, DHH, RP11-320N7.1, LRRTM3, TRBV6-3, MMP21, HNRNPA1P66, OXCT2P1, EEF1GP4, AP000647.3, GML, ELOCP18, SLCO1A2, CT55, RP1-19N1.1, RP11-715L17.1, GALP,
PLK5, RP11-382D8.5, U66059.29, OR10G4, PSG8, AC006033.22, NKX3-2, GPR84, SMIM43, RPS17P15, LDLRAD2, EBLN1, FP325317.1, P2RX5, AC009945.4, RP11-1042B17.2, RP11-567G24.1, OR52W1, RP11-350D23.4, IL17RA, CYP4F3, RP5-905H7.7, RP11-793L10.1, AC092646.1, PSTPIP1,
SH3RF3, DGAT2L6, POU5F1B, ICE2P2, SLC9C2, AOX3P, OR4M1, RP11-90H3.1, CRYGB, RP11-302F12.2, SP9, KLHDC8A, MMP20, RP11-114H7.2, RP11-140C5.3, AIPL1, RP11-744D14.1, STK10, SH3D19, ESRRAP1, ESRRB, ARSLP1, NAA30, RP11-708J19.3, AKAP1,
TRIM54, KIR2DP1, KRTAP10-7, SLC26A9, TRIM43CP, CYP26C1, KB-1396H2.2, BCAN, RP11-736N17.11, COL23A1, RP11-24M17.5, ULK4, RP5-878I13.1, WNT1, CSTP2, RPL11P5, RPL23AP87, FAM90A12, GPR32, KIF13B, CRIP1, RNF19BPX, RP11-468O2.1, DBX1, OR4A40P
